Transcription factor: ZNF222 (zinc finger protein 222)
Species: Homo sapiens
Database: ChEA3 tissue library, other lower GI
Content: genes co-expressed with the factor in samples of this tissue

Co-expressed genes (300):
RGPD3, AC004980.10, DIRAS3, SLC9C2, INMT-MINDY4, RP5-1047A19.6, TIGD4, FAM76A, ARHGEF33, TM4SF19-DYNLT2B, RP3-437C15.1, MARS2, ERICH2, SLC2A14, ZNF534, RP11-409C19.2, CDC37L1, RPL31P15, TBX19, RADX, NKAIN2, CLDN8, PLAC8L1, WARS2, ELAC1,
DYTN, BCAP31P1, LAMTOR3P2, RP11-51L5.7, FSCN1P1, RPL12P28, MED7, BTBD6P1, RP11-350E12.5, BBS7, EEF1B2P7, HERC2P7, KBTBD6, CHCHD3P3, JRKL, KRT8P48, RP11-571M6.15, RP11-766F14.2, RP11-32B5.1, XRCC4, KRT18P51, C1GALT1C1L, ZNF599, ARL6IP6, TRBV4-1,
B3GAT2, RPS4XP9, EEF1A1P19, BTG4, MTND2P21, MSANTD4, AC006116.27, EEF1A1P26, SAAL1, CKLF-CMTM1, RNF5P1, MOB4, POLG2, KIAA1586, ZBTB14, ZPR1P1, DNAAF2, CDADC1, SLC66A1LP, FNBP1P1, RBM45, ZC2HC1A, AC019097.7, RAB33B, AL135791.1,
GLMN, SPX, JKAMP, CASS4, ARL9, RP11-514O12.4, BHLHA15, ATG12, ZNF502, AKAP3, RP11-110I1.5, PPP6C, PCDHB6, FTH1P1, CEP15, OSTCP1, DGKE, BUD13P1, ERICH6B, TMEM267, IFT25, TICAM2, MBIP, WFDC6, EXTL2,
AC011290.5, RP11-578F21.1, SHLD2P2, ZNF781, AC008746.5, FGFR1OP2, VN1R83P, SIRT1, RP11-397J20.1, ZNF204P, NIPSNAP3B, PCDHB4, TRA2A, ZNF225, MZT1, RP3-468K18.6, POLR3F, FASTKD3, RP11-255H23.5, RP11-242D8.2, C1D, RP11-724O16.1, ELOCP19, RP11-258C19.4, TRIM60P18,
ZNF326, TMEM167B, SPATA2P1, RP1-7G5.5, TRNT1, ZFP2, ZW10, THAP1, RP4-800G7.3, FAM24B, NEK3, PCDHB14, USP27X, RP11-562I5.2, RP11-517P14.7, RP11-458F8.1, CTD-2623N2.3, PAIP1P1, IMPG1, MTND5P28, ZNF582, TAF7L, TIGAR, PPP1R3D, MYCT1,
SPTSSA, ECHDC1, RP11-426K3.1, ZBTB6, EIF1AX, TEX30, AC069282.6, GOLT1B, CTD-2561J22.2, MRPS10, E2F6, RP11-603J24.9, DPY19L1P2, MTND6P21, RLIG1, GTF2H2C_2, OCLM, MTATP6P26, VN1R81P, RP13-210D15.8, PRDM14, OTUD4P1, AC087350.1, AC008914.1, RP11-326C3.16,
UNC45B, RP11-521C10.1, CD160, BBS10, RP11-562I5.1, BMS1P16, HTR1F, SASS6, C5orf24, NAPB, KCTD8, MMAA, RUMY1, NAA16, CH17-296N19.1, ANKRA2, RP11-365F18.6, DCAF12L1, ZSCAN4, ZNF846, SH2D1B, HMGB1, CTD-2124B8.2, SMIM17, FOXD4L5,
CDO1, VCF1, PTS, TTC32, CTC-471J1.10, DCUN1D5, LPAL2, DNAJC25-GNG10, NOXRED1, FAM218A, RP11-611L7.2, LRRC39, RP11-463D19.2, AASDH, CDSN, ING3, CTD-3105H18.4, CEP20, DCD, ZNF230, PDSS2, VAMP4, ERVFRD-3, DNAJC27, RWDD2A,
PRRG1, CTD-2062F14.2, ZNF729, B3GALNT1, RNF214, ZNF816-ZNF321P, POLR2KP1, ROPN1, GPR27, CTD-2587H24.4, MTBP, SPATA9, GTF2E1, AL109927.1, PLA2G2D, EMC2, TRMT13, GCSH, ZNF878, TAF13, YWHAZP4, TRUB1, TCEA1, TAF4B, AC079753.4,
METTL14, SET, RP11-478C6.6, ODAM, RLIMP2, CCDC160, MBLAC2, RP11-686D22.3, BBS12, TGDS, POC5, ZNF879, RP11-585F1.6, GOLGA8CP, RP5-1052I5.2, ARL13A, CDC42, CTC-493P15.2, UBE2D1, SPRY3, PHF11, MDH1B, RP3-418A9.3, RP11-77K12.1, C2orf66,
EIF4EP1, FCF1P2, RMDN1, CCDC117, RPL31P52, RP11-573M3.3, APH1B, GINM1, ZNF726, SLC68A2P, PATE2, MT-ATP8, ANKRD49, PP2D1, VBP1, CIBAR1, RP5-966M1.7, RERGL, SUV39H2, RIMOC1, LIN7A, ZNF354A, CTD-2248H3.1, IFT81, SNRPGP14
